Human Inh L5-6 PVALB SST CRHR2
Homo sapiens, Enrichr library Allen Brain Atlas 10x scRNA 2021

Set type: marker genes of a cell type
Resource: https://portal.brain-map.org/

Up-regulated or higher (50):
C11orf87 CCDC136 CCDC138 CCNT2-AS1 CDC42EP3 CLCN4 CPEB2-DT CTSA DTD1 EEF2K EYS FNDC3B GDE1 GNG12-AS1 GPR176 GREB1 HEY1 HPGD INTS4P1 KCNA2 KCNA6 KIF5B LOC101926886 LOC101927296 LOC101927805
LOC101928307 LOC105370133 LOC105372487 LOC105375485 LOC105377989 LOC105377990 LOC105378111 METAP2 MYRFL NIPAL3 PIP4P2 PODXL2 PPP1CC PRKX RASSF4 RGS5 RSPO3 SETD7 SPCS2 SRSF1 TSPYL2 VSTM2A ZIM2-AS1 ZNF438 ZNF641

Down-regulated or lower (9):
CHSY3 CSMD3 DSCAM KCND2 KCNH1 NYAP2 PARD3 RNF150 TTC28
